# epithelial to mesenchymal transition involved in endocardial cushion formation

Organism: Homo sapiens
Source: Harmonizome dataset GO Biological Process Annotations
Set type: biological process
Association: gene-biological process associations from curated gene annotations
Measurement: association by literature curation

A transition where a cardiac epithelial cell loses apical/basolateral polarity, severs intercellular adhesive junctions, degrades basement membrane components and becomes a migratory mesenchymal cell that will contribute to the formation of the endocardial cushion. (Gene Ontology, GO_0003198)

Genes (9):
SNAI2, NOTCH1, MSX1, RBPJ, HEYL, MSX2, FGF8, HEY1, SMAD4

Link: http://amigo.geneontology.org/amigo/term/GO:0003198
